oxidoreductase activity, acting on iron-sulfur proteins as donors
Arabidopsis thaliana, Gene Ontology annotations

Catalysis of an oxidation-reduction (redox) reaction in which an iron-sulfur protein acts as a hydrogen or electron donor and reduces a hydrogen or electron acceptor.

Identifier: GO:0016730
Synonyms: oxidoreductase activity, acting on iron-sulphur proteins as donors
Parent terms: is a oxidoreductase activity
Child terms with annotated genes: oxidoreductase activity, acting on iron-sulfur proteins as donors, NAD or NADP as acceptor (7)
Aspect: molecular function
Evidence codes: IBA biological aspect of ancestor; IDA direct assay; IEA electronic annotation

Genes annotated directly (4):
- AT2G04700 (ferredoxin thioredoxin reductase catalytic beta chain family protein): enables, IEA
- AT5G59400 (PGR5-like A protein): enables, IEA; IBA
- PGR5-LIKE A (PGR5-LIKE A): enables, IDA PMID:23290914; IEA; IBA
- PGRL1B (PGR5-like B): enables, IEA; IBA

Further genes annotated to more specific terms (7):
AT1G15140, FNR1, AT3G02280, RFNR1, AT4G32360, RFNR2, FNR2
